S1 vertebral cartilage condensation
Mus musculus, Alliance of Genome Resources curated wild-type expression

Identifier: EMAPA:19387
Parent terms: is a sacral vertebral cartilage condensation
Aspect: anatomical structure

Genes expressed here (6):
- Hoxa5 (homeobox A5): (TS20, RNA in situ) PMID:1976088; (TS20, RNA in situ) PMID:9603431
- Hoxd8 (homeobox D8): (TS20, RNA in situ) PMID:1982431
- Hoxc10 (homeobox C10): (TS20, RNA in situ) PMID:9242489
- Pax1 (paired box 1): (TS20, RNA in situ) PMID:8625838
- Hoxc5 (homeobox C5): (TS20, RNA in situ) PMID:1976088
- Hoxc9 (homeobox C9): (TS20, RNA in situ) PMID:9242489
